# Dimethylthiambutene Action Pathway

Organism: Mus musculus
Source: SMPDB, Enrichment Map gene sets
Note: members projected from human orthologs

Genes (25):
Adra1a Atp1a1 Atp1a2 Atp1a3 Atp1b1 Atp1b2 Atp1b3 Cacna1a Cacna2d2 Cacnb1 Chrna4 Chrnb2 Drd1 Grin1 Grin2a Htr1a Kcnd2 Oprm1 Pcsk2 Pomc Scn10a Scn1b Slc6a2 Slc6a3 Slc6a4

Identifier: SMP0000680
